Organism: Homo sapiens
Source: Enrichr library Rummagene kinases
Set type: gene sets mined from supplementary tables of open-access papers
Resource: https://rummagene.com/

Genes (26):
RNF169, PRKAR1A, GLCCI1, CCNA2, RB1, RBL2, FAM117A, DYRK1A, FNTA, DYNLL2, PPP1R3F, FAM117B, KIAA0232, LZTS2, CCDC8, SIPA1L1, FNTB, EP300, CHURC1-FNTB, ABCD3, FAM53C, TROAP, DYNLL1, RBL1, DCAF7,
CREBBP

Gene list: PMC6483993-41598 2019 42990 MOESM3 ESM.xlsx-DYRK1A HCIs-Literature Interactomes DYRK1A
Study: PMC6483993
